Organism: Sus scrofa
Source: Gene Ontology annotations
Aspect: biological process
Evidence codes: IBA biological aspect of ancestor; IEA electronic annotation

Genes annotated directly (1):
- SLC6A20 (solute carrier family 6 member 20): involved in, IBA; IEA

GO term: L-proline import across plasma membrane
The directed movement of L-proline from outside of a cell, across the plasma membrane and into the cytosol.
Identifier: GO:1904271
Synonyms: L-proline import into cell
Parent terms: is a L-proline transmembrane transport; is a proline import across plasma membrane
